# autoimmune thyroiditis

Organism: Homo sapiens
Source: Alliance of Genome Resources disease annotations
Evidence codes: IAGP association of genotype and phenotype; IDA direct assay; IEA electronic annotation; IEP expression pattern; IMP mutant phenotype

An autoimmune disease of endocrine system that involves inflammation located in thyroid gland caused by the immune system reacting against its own tissues.

Associated genes (28):
- BANK1 (B cell scaffold protein with ankyrin repeats 1): implicated, IAGP PMID:24127308
- CAT (catalase): marker, IEP PMID:20204550
- CD40 (CD40 molecule): marker, IEP PMID:17558708
- CD40LG (CD40 ligand): marker, IEP PMID:17558708
- CTLA4 (cytotoxic T-lymphocyte associated protein 4): implicated, IAGP PMID:14986169; IAGP PMID:18752454; IAGP PMID:9398726; 1 more
- FAS (Fas cell surface death receptor): marker, IEP PMID:15242568
- GATA3 (GATA binding protein 3): marker via orthology, IEA based on Gata3 (Rno)
- GJA1 (gap junction protein alpha 1): marker via orthology, IEA based on Gja1 (Rno)
- GJB1 (gap junction protein beta 1): marker via orthology, IEA based on Gjb1 (Rno)
- GJB2 (gap junction protein beta 2): marker via orthology, IEA based on Gjb2 (Rno)
- HLA-DQA1 (major histocompatibility complex, class II, DQ alpha 1): implicated, IAGP PMID:12948297; IAGP PMID:19254248
- HLA-DQB1 (major histocompatibility complex, class II, DQ beta 1): implicated, IAGP PMID:19254248; IAGP PMID:8157715; IAGP PMID:20825955
- HLA-DRA (major histocompatibility complex, class II, DR alpha): implicated, IMP PMID:12126634
- HLA-DRB1 (major histocompatibility complex, class II, DR beta 1): implicated, IMP PMID:21683551; IAGP PMID:12126634; IAGP PMID:20825955; 1 more
- HSPD1 (heat shock protein family D (Hsp60) member 1): marker, IEP PMID:9161695
- ICAM1 (intercellular adhesion molecule 1): marker, IEP PMID:7626551
- IFNG (interferon gamma): implicated, IAGP PMID:16820703 | marker via orthology, IEA based on Ifng (Rno)
- IL4 (interleukin 4): implicated via orthology, IEA based on Il4 (Rno)
- IL6 (interleukin 6): implicated, IAGP PMID:21235536
- LRP2 (LDL receptor related protein 2): implicated, IDA PMID:10404822
- MBL2 (mannose binding lectin 2): implicated, IAGP PMID:22360648; IAGP PMID:19703233
- PSMB9 (proteasome 20S subunit beta 9): implicated, IAGP PMID:12189117 | marker, IEP PMID:19924240
- PTPN22 (protein tyrosine phosphatase non-receptor type 22): implicated, IAGP PMID:22374238; IAGP PMID:15719322
- TBX21 (T-box transcription factor 21): marker via orthology, IEA based on Tbx21 (Rno)
- TG (thyroglobulin): implicated via orthology, IEA based on Tg (Rno) | implicated, IAGP; IAGP PMID:14657345; IDA PMID:14636875; 1 more
- TLR3 (toll like receptor 3): marker, IEP PMID:15661832
- TSHR (thyroid stimulating hormone receptor): implicated, IAGP PMID:22673349
- ZFAT (zinc finger and AT-hook domain containing): implicated, IAGP

Shown not to apply (2):
- ESR2 (estrogen receptor 2): not implicated, IAGP PMID:11180758
- TG : not implicated, IAGP PMID:18656705

Identifier: DOID:7188
Synonyms: lymphocytic thyroiditis; lymphomatous thyroiditis
Parent terms: is a autoimmune disease of endocrine system; is a thyroiditis
